Transcription factor: SKOR1 (SKI family transcriptional corepressor 1)
Species: Homo sapiens
Database: ChEA3 tissue library, prostate
Content: genes co-expressed with the factor in samples of this tissue

Co-expressed genes (300):
RPL18P10, KRT18P60, RPL23AP64, RP11-522B15.6, TPTE2P3, KRT18P7, RPL13P4, FAM90A1, RP11-231C14.6, ADAM20, RP11-702H23.2, AP000925.2, RP11-323I15.3, RP11-98L12.2, RP11-686G8.1, FRG2KP, RP11-75L1.2, OR51K1P, LDHAL6B, ADAM21, MYO1H, MMP25, RP1-228P16.7, TAS2R12P, RP11-192N10.2,
GOLGA8H, HNRNPA1P7, RP11-566K19.5, RP11-74M13.5, SVIL2P, LINC02881, IQSEC3, RSU1P3, RP11-1006G14.5, RRN3P2, STAB2, HNRNPA1P14, TPTE2P5, KDM8, CCDC196, KNOP1P2, GOLGA8VP, RP11-106M3.2, MBL3P, RP11-23J18.1, BTG1P1, RP11-69H7.4, PGPEP1L, HNRNPA1P45, RP11-69H7.2,
BLID, RPL23AP11, ADAM20P1, WBP1LP7, RP11-266L9.6, TPSG1, CSPG4P13, MBL1P, GPR162, HNRNPA1P50, NANOGP8, UBE2Q2P16, PPIAP6, RPL17P40, OR5BK1P, ACOT6, AC110602.1, C14orf180, HNRNPA1P62, KCNIP2, RPL7AP2, LA16C-306E5.2, RP11-340C20.3, RP11-562A8.1, ASB9P1,
RP11-793H13.12, RPL21P136, RP11-295D4.7, GPR84, RP11-266K4.1, RP11-86K22.1, IGHVII-74-1, RP11-788M5.3, ACKR5, STAC3, SRMP2, RP11-740D6.3, SMG1P6, ADAMTS17, CTXND1, RPL23AP86, RP11-408I18.9, NINJ2, RPS3AP42, C12orf71, TMEM256P1, RP11-388E23.3, KDM4E, SULT1A2, NDUFB11P1,
RPS20P33, TRAJ48, MRPL57P8, FAM181A, RP11-393I23.3, ADAMTS7P3, RP11-129B9.2, MTND5P33, RP11-119F7.6, RP11-885B4.2, SCML2P2, TRAJ22, CSPG4P11, OR51B5, RP11-274B21.13, RP11-295B17.6, NR2E3, CELF6, RP11-834C11.7, TMC3, RP11-843B15.3, NDUFB8P1, ARPC3P1, TIRAP, NMNAT1P1,
TRAJ26, RP11-741G21.1, RPL27P12, OR11H4, TRAV19, FAM86FP, RP11-182J1.14, RP11-351N4.4, ULK4P2, PTP4A1P6, POM121L13P, RP11-19J5.1, RBMS2P1, RP11-589M4.4, GLUD1P3, RP11-1042B17.4, HNRNPA1P5, VWFP1, HMGN1P24, RPL21P109, LMOD1, RP13-672B3.5, RP1-196A12.1, GPR65, ARF1P2,
KLRA1P, RPS4XP16, BBOF1, AP000647.3, OR5BT1P, RP11-925D8.1, ZC3H10, RP11-611O2.6, RP11-820K3.4, KRT8P47, DHRS4L1, LRRC74A, TEX21P, RP11-747E23.1, CCDC70, PTGDR, RP11-96C23.11, ATP5PBP5, TRAV4, RP11-666O2.1, TRAJ25, CILP, RP11-508N22.9, RP11-89K11.1, MIPEPP3,
CKS1BP7, CD27, SUGT1P3, OR10AD1, ACTG1P10, GOLGA8Q, RP3-419C19.2, TPTE2P1, HMGN2P35, PRB4, HMGN2P27, RP11-1012A1.10, RP11-59H1.1, RP11-697N18.2, RPS26P56, RP11-467D10.2, FAM86KP, IL2RA, LGR5, RP5-1173I20.1, WASHC2EP, BMS1P3, RP11-1110J8.1, RP11-673D15.8, KRT8P33,
TRAJ52, RTL1, PDPK2P, RP11-528M18.3, PDE4DIPP4, AC013286.1, MRPS31P4, RP11-145A3.4, RP11-242C24.3, RP11-404P21.9, UBE2Q2P6, CSNK2A3, RPL13P6, TRAV38-1, RPS20P31, PRKG1, CYCSP2, OR7E126P, DNM1P34, EIF5A2P1, RP11-166B2.9, RP11-680G24.7, RP11-958N24.4, RPSAP51, PRH2,
WASHC2FP, FBXL22, RP11-956A19.1, MMP21, FXYD2, UBE2Q2P11, IGSF22, UBL5P4, OR7E2P, UBE2Q2P1, OR5BJ1P, PTCHD3P1, RP11-295P9.13, ITLN2, SLC16A12, ENDOU, UBE2L2, RP11-307N16.6, EEF1DP7, RP11-252A24.8, SCGB1C1, CCDC33, GOLGA8M, RP11-248C1.3, CYCSP38,
RP11-59H7.1, SPNS1, FAM91A3P, PCNPP1, RP11-349G13.3, RP11-342A23.1, IGFALS, LA16C-306E5.1, RP11-579D7.8, FIGNL2, NUTM2E, RP11-64K10.1, BMS1P21, RP11-123C21.2, KRT8P50, ACSM5P1, SUGT1P2, NMTRQ-TTG12-1, RP11-50E11.2, YPEL4, HSPE1P18, PPP2R2D, RP11-551L14.8, ADAD2, ATE1OSP,
RP11-74C1.2, CAPN3, TRPC4, RP11-368J22.2, PIGHP1, SYNM, CTD-2547E10.6, CTF2P, NTF3, OR8S21P, AP002884.2, RP11-574K11.31, RP5-837O21.8, TECTA, LRCOL1, MT1HL1, RP4-816N1.8, FAM151A, PHB1P13, TEX22, CTD-2562G15.2, GS1-410F4.5, CLEC19A, RPL23AP58, RPL32P26
